# Sporadic

Organism: Homo sapiens
Source: Human Phenotype Ontology gene annotations

Cases of the disease in question occur without a previous family history, i.e., as isolated cases without being transmitted from a parent and without other siblings being affected.

Genes with this phenotype in their diseases (105):
- KRAS (KRas proto-oncogene, GTPase): linear nevus sebaceous syndrome (OMIM:163200)
- NFIX (nuclear factor I X): Marshall-Smith syndrome (OMIM:602535)
- KIF1B (kinesin family member 1B): neuroblastoma, susceptibility to, 1 (OMIM:256700)
- GNAS (GNAS complex locus): ACTH-independent macronodular adrenal hyperplasia 1 (OMIM:219080); pseudohypoparathyroidism type 1B (OMIM:603233)
- PAFAH1B1 (platelet activating factor acetylhydrolase 1b regulatory subunit 1): lissencephaly due to LIS1 mutation (OMIM:607432)
- SIX3 (SIX homeobox 3): holoprosencephaly 2 (OMIM:157170)
- PWAR1 (Prader Willi/Angelman region RNA 1): Prader-Willi syndrome (OMIM:176270)
- ATXN3 (ataxin 3): late-onset Parkinson disease (OMIM:168600)
- MKRN3-AS1 (MKRN3 antisense RNA 1): Prader-Willi syndrome (OMIM:176270)
- MT-TT (mitochondrially encoded tRNA threonine): late-onset Parkinson disease (OMIM:168600)
- HNF1B (HNF1 homeobox B): nonpapillary renal cell carcinoma (OMIM:144700)
- MTOR (mechanistic target of rapamycin kinase): Focal Cortical Dysplasia of Taylor (OMIM:607341)
- HERC2 (HECT and RLD domain containing E3 ubiquitin protein ligase 2): Prader-Willi syndrome (OMIM:176270)
- FGFR1 (fibroblast growth factor receptor 1): encephalocraniocutaneous lipomatosis (OMIM:613001)
- SNCAIP (synuclein alpha interacting protein): late-onset Parkinson disease (OMIM:168600)
- PDGFRA (platelet derived growth factor receptor alpha): hypereosinophilic syndrome (OMIM:607685)
- SHANK3 (SH3 and multiple ankyrin repeat domains 3): Phelan-McDermid syndrome (OMIM:606232)
- SNHG14 (small nucleolar RNA host gene 14): Prader-Willi syndrome (OMIM:176270)
- MAPT (microtubule associated protein tau): Pick disease (OMIM:172700); late-onset Parkinson disease (OMIM:168600)
- NSD2 (nuclear receptor binding SET domain protein 2): Wolf-Hirschhorn syndrome (OMIM:194190)
- TINF2 (TERF1 interacting nuclear factor 2): Revesz syndrome (OMIM:268130)
- STK11 (serine/threonine kinase 11): Testicular Germ Cell Tumor (OMIM:273300)
- SKI (SKI proto-oncogene): Shprintzen-Goldberg syndrome (OMIM:182212)
- PWRN1 (Prader-Willi region non-protein coding RNA 1): Prader-Willi syndrome (OMIM:176270)
- NLGN3 (neuroligin 3): autism (OMIM:209850)
- ALDH18A1 (aldehyde dehydrogenase 18 family member A1): ALDH18A1-related de Barsy syndrome (OMIM:219150)
- IRF6 (interferon regulatory factor 6): orofacial cleft 6, susceptibility to (OMIM:608864)
- CPLX1 (complexin 1): Wolf-Hirschhorn syndrome (OMIM:194190)
- ZBTB20 (zinc finger and BTB domain containing 20): Primrose syndrome (OMIM:259050)
- FGFR3 (fibroblast growth factor receptor 3): Testicular Germ Cell Tumor (OMIM:273300)
- BCL10 (BCL10 immune signaling adaptor): Testicular Germ Cell Tumor (OMIM:273300)
- FOXG1 (forkhead box G1): FOXG1 disorder (OMIM:613454)
- ATXN8OS (ATXN8 opposite strand lncRNA): late-onset Parkinson disease (OMIM:168600)
- ADA2 (adenosine deaminase 2): Sneddon syndrome (OMIM:182410)
- TBP (TATA-box binding protein): late-onset Parkinson disease (OMIM:168600)
- MAGEL2 (MAGE family member L2): Prader-Willi syndrome (OMIM:176270)
- MEF2C (myocyte enhancer factor 2C): neurodevelopmental disorder with hypotonia, stereotypic hand movements, and impaired language (OMIM:613443)
- RB1 (RB transcriptional corepressor 1): hereditary retinoblastoma (OMIM:180200)
- CACNA1S (calcium voltage-gated channel subunit alpha1 S): Thyrotoxic Periodic Paralysis (OMIM:188580)
- PTDSS1 (phosphatidylserine synthase 1): Lenz-Majewski hyperostotic dwarfism (OMIM:151050)
- EP300 (EP300 lysine acetyltransferase): Rubinstein-Taybi syndrome due to CREBBP mutations (OMIM:180849); Rubinstein-Taybi syndrome due to EP300 haploinsufficiency (OMIM:613684)
- TUBB4A (tubulin beta 4A class IVa): leukodystrophy, hypomyelinating, 6 (OMIM:612438)
- SDHB (succinate dehydrogenase complex iron sulfur subunit B): gastrointestinal stromal tumor (OMIM:606764)
- KIT (KIT proto-oncogene, receptor tyrosine kinase): Testicular Germ Cell Tumor (OMIM:273300); gastrointestinal stromal tumor (OMIM:606764)
- SNORD115-1 (small nucleolar RNA, C/D box 115-1): Prader-Willi syndrome (OMIM:176270)
- NFIA (nuclear factor I A): brain malformations with or without urinary tract defects (OMIM:613735)
- COQ2 (coenzyme Q2, polyprenyltransferase): multiple system atrophy (OMIM:146500)
- NRXN1 (neurexin 1): schizophrenia 17 (OMIM:621407)
- GeneID:105259599: Silver-Russell Syndrome 1 (OMIM:180860)
- NLGN4X (neuroligin 4 X-linked): autism (OMIM:209850); autism, susceptibility to, X-linked 2 (OMIM:300495)
- CDON (cell adhesion associated, oncogene regulated): holoprosencephaly 11 (OMIM:614226)
- FLCN (folliculin): Potocki-Lupski syndrome (OMIM:610883); nonpapillary renal cell carcinoma (OMIM:144700)
- SDHC (succinate dehydrogenase complex subunit C): gastrointestinal stromal tumor (OMIM:606764)
- RPS14 (ribosomal protein S14): chromosome 5q deletion syndrome (OMIM:153550)
- ALX3 (ALX homeobox 3): frontorhiny (OMIM:136760)
- ATXN2 (ataxin 2): late-onset Parkinson disease (OMIM:168600)
- SUMO1 (small ubiquitin like modifier 1): orofacial cleft 10 (OMIM:613705)
- TSC2 (TSC complex subunit 2): Focal Cortical Dysplasia of Taylor (OMIM:607341)
- TSHR (thyroid stimulating hormone receptor): familial hyperthyroidism due to mutations in TSH receptor (OMIM:609152)
- PSEN1 (presenilin 1): Pick disease (OMIM:172700)
- SNORD116-1 (small nucleolar RNA, C/D box 116-1): Prader-Willi syndrome (OMIM:176270)
- PIK3CA (phosphatidylinositol-4,5-bisphosphate 3-kinase catalytic subunit alpha): CLOVES syndrome (OMIM:612918); megalencephaly-capillary malformation-polymicrogyria syndrome (OMIM:602501)
- ACAT2 (acetyl-CoA acetyltransferase 2): acetyl-CoA acetyltransferase-2 deficiency (OMIM:614055)
- CHD7 (chromodomain helicase DNA binding protein 7): CHARGE syndrome (OMIM:214800)
- FLNB (filamin B): atelosteogenesis type I (OMIM:108720)
- NPAP1 (nuclear pore associated protein 1): Prader-Willi syndrome (OMIM:176270)
- WHCR (Wolf-Hirschhorn syndrome): Wolf-Hirschhorn syndrome (OMIM:194190)
- SPECC1L (sperm antigen with calponin homology and coiled-coil domains 1 like): Tessier number 4 facial cleft (OMIM:600251)
- IGF2 (insulin like growth factor 2): Silver-Russell Syndrome 1 (OMIM:180860)
- TSC1 (TSC complex subunit 1): Focal Cortical Dysplasia of Taylor (OMIM:607341)
- PBRM1 (polybromo 1): nonpapillary renal cell carcinoma (OMIM:144700)
- GNAQ (G protein subunit alpha q): Sturge-Weber syndrome (OMIM:185300)
- FGFRL1 (fibroblast growth factor receptor like 1): Wolf-Hirschhorn syndrome (OMIM:194190)
- OGG1 (8-oxoguanine DNA glycosylase): nonpapillary renal cell carcinoma (OMIM:144700)
- UBE3A (ubiquitin protein ligase E3A): Angelman syndrome (OMIM:105830, frequent)
- JAK2 (Janus kinase 2): polycythemia vera (OMIM:263300)
- EHMT1 (euchromatic histone lysine methyltransferase 1): Kleefstra syndrome 1 (OMIM:610253)
- CREBBP (CREB binding lysine acetyltransferase): Rubinstein-Taybi syndrome due to CREBBP mutations (OMIM:180849)
- NRAS (NRAS proto-oncogene, GTPase): linear nevus sebaceous syndrome (OMIM:163200); Neurocutaneous Melanosis (OMIM:249400)
- SIN3A (SIN3 transcription regulator family member A): chromosome 15q24 deletion syndrome (OMIM:613406)
- MKRN3 (makorin ring finger protein 3): Prader-Willi syndrome (OMIM:176270)
- VHL (von Hippel-Lindau tumor suppressor): nonpapillary renal cell carcinoma (OMIM:144700)
- RPS6KA3 (ribosomal protein S6 kinase A3): Coffin-Lowry syndrome (OMIM:303600)
- HLA-DRB1 (major histocompatibility complex, class II, DR beta 1): sarcoidosis (OMIM:181000)
- DRD5 (dopamine receptor D5): Benign Essential Blepharospasm (OMIM:606798)
- AKT1 (AKT serine/threonine kinase 1): Proteus syndrome (OMIM:176920)
- STX16 (syntaxin 16): pseudohypoparathyroidism type 1B (OMIM:603233)
- ADH1C (alcohol dehydrogenase 1C (class I), gamma polypeptide): late-onset Parkinson disease (OMIM:168600)
- NIPBL (NIPBL cohesin loading factor): Cornelia de Lange syndrome 1 (OMIM:122470)
- HRAS (HRas proto-oncogene, GTPase): Costello syndrome (OMIM:218040); linear nevus sebaceous syndrome (OMIM:163200)
- SNRPN (small nuclear ribonucleoprotein polypeptide N): autism (OMIM:209850)
- MYC (MYC proto-oncogene, bHLH transcription factor): Burkitt lymphoma (OMIM:113970)
- GJA8 (gap junction protein alpha 8): chromosome 1q21.1 deletion syndrome (OMIM:612474)
- GBA1 (glucosylceramidase beta 1): late-onset Parkinson disease (OMIM:168600)
- GLI2 (GLI family zinc finger 2): holoprosencephaly 9 (OMIM:610829)
- RAI1 (retinoic acid induced 1): Potocki-Lupski syndrome (OMIM:610883); Smith-Magenis syndrome (OMIM:182290)
- RNF139 (ring finger protein 139): nonpapillary renal cell carcinoma (OMIM:144700)
- NR4A2 (nuclear receptor subfamily 4 group A member 2): late-onset Parkinson disease (OMIM:168600)
- GNAS-AS1 (GNAS antisense RNA 1): pseudohypoparathyroidism type 1B (OMIM:603233)
- CTBP1 (C-terminal binding protein 1): Wolf-Hirschhorn syndrome (OMIM:194190)
- MAP2K1 (mitogen-activated protein kinase kinase 1): melorheostosis (OMIM:155950)
- LETM1 (leucine zipper and EF-hand containing transmembrane protein 1): Wolf-Hirschhorn syndrome (OMIM:194190)
- HNF1A (HNF1 homeobox A): nonpapillary renal cell carcinoma (OMIM:144700)
- LMNB2 (lamin B2): lipodystrophy, partial, acquired, susceptibility to (OMIM:608709)
- GJA5 (gap junction protein alpha 5): chromosome 1q21.1 deletion syndrome (OMIM:612474)

Identifier: HP:0003745
Synonyms: Isolated cases; No previous family history
Parent terms: is a Mode of inheritance
